Organism: Homo sapiens
Source: Harmonizome dataset HMDB Metabolites of Enzymes
Set type: metabolite
Association: protein-metabolite associations by manual literature curation
Measurement: association by literature curation

Genes (34):
P4HB, MTTP, CPT2, CD36, SLC27A1, CPT1A, APOE, LIPG, LPL, APOB, PNPLA3, MOGAT1, PNLIPRP2, CES1, LIPA, LIPC, APOA4, DGAT1, MOGAT2, MOGAT3, APOC3, APOA5, PNLIPRP1, CEL, PNPLA4,
DGAT2, LIPF, LIPE, PNLIP, PLB1, MGLL, APOA1, CPT1B, CETP

Set: TG(16:1(9Z)/20:0/20:3n6)
Link: http://www.hmdb.ca/metabolites/HMDB48511
